GO term: negative regulation of estrogen biosynthetic process
Species: Sus scrofa
Database: Gene Ontology annotations
Description: Any process that stops, prevents or reduces the frequency, rate or extent of estrogen biosynthetic process.
Identifier: GO:1904077
Synonyms: down regulation of estrogen anabolism; down regulation of estrogen biosynthesis; down regulation of estrogen biosynthetic process; down regulation of estrogen formation; down regulation of estrogen synthesis; down regulation of oestrogen biosynthesis
Parent terms: is a negative regulation of steroid biosynthetic process; is a negative regulation of hormone biosynthetic process; is a regulation of estrogen biosynthetic process
Regulates: negatively regulates estrogen biosynthetic process
Aspect: biological process
Evidence codes: IMP mutant phenotype

Genes annotated directly (1):
- PRL (prolactin): involved in, IMP PMID:24530842
